# vesicle organization

Organism: Gallus gallus
Source: Gene Ontology annotations
Aspect: biological process
Evidence codes: IBA biological aspect of ancestor; IEA electronic annotation

A process that is carried out at the cellular level which results in the assembly, arrangement of constituent parts, or disassembly of a vesicle.

Genes annotated directly (3):
- SAR1A (secretion associated Ras related GTPase 1A): involved in, IBA
- SNX11 (sorting nexin 11): involved in, IBA; IEA
- SORT1 (sortilin 1): involved in, IBA; IEA

Genes annotated directly: involved in, IEA (4):
CAV2, FNBP1L, PLEKHF1, TBC1D20

Further genes annotated to more specific terms (185):
PMEL, SNX1, A0A8V0X2W5, EPG5, SNX19, RAB14, MYH10, KCNE1, AP3D1, SEC23B, RAB42, A0A8V0ZRY6, VPS4A, STX3, RAB32, TMEM27, MX1, GOLPH3L, SLC35D3, TMEM9, SURF4, STX1A, YKT6, A0A8V1ADX9, PI4K2A,
VAPB, TMCC1, SEC24A, SEC24C, LAMTOR1, VPS37B, RAB39A, A0A8V1ABB1, BLOC1S4, CHMP3, PLEKHF2, VPS4B, PHETA1, RAB22A, CD34, PREB, A0A8V0ZNI0, LOC425470, CHMP5, VTI1B, TYRP1, TFG, USP8, RAB7B, TMED10,
SNAP29, CUL3, RUFY1, DNAJC13, EXOC8, PI4K2B, VAMP1, KIF13A, ATP6V1G1, VPS33A, TOM1, GOSR2, ATP6AP2, SNAP91, HID1, ATP6V1C1, VPS11, PICALML, VAMP4, GOLPH3, ARF1, SEC31B, RAB20, AP1M1, SEC16A,
SQSTM1, SPACA1, VPS37C, VPS16, VTI1A, STX11, MYH9, CHMP2B, VPS18, BACE2, SNF8, CERS2, RFX2, VPS8, ATP6V1G3, HOOK1, STX19, UBR4, PIP4K2A, AKTIP, GOSR1, CHMP7, C9orf72, ARFGAP2, SEC22B,
RUBCNL, ATP6V0C, VPS41, YIPF5, TLK1, A0A3Q2UBU5, ATP6V1H, RAB34, SNX33, EEA1, RAB11A, STX16, SERPINE2, LRRK2, PDCD6, MICALL2, UNC13D, AGFG1, ATP6V0A4, ZPBP1, DTNBP1, STX17, CHMP6, MAPK15, ACRBP,
SLC9A8, VPS13B, ATP6V0A1, PHETA2, PICALM, ZDHHC15, CFAP65, SNAP25, USO1, WASHC4, HOOK3, SEC24B, ATP13A2, VAMP7, CHMP4B, HPS1, WASHC5, SRPX, GBF1, ATP6V1A, TMEM175, TSNARE1, DNM1, SYT4, RNF26,
RAB38, CHMP4C, SYT7, STX10, VAMP2, ATP6V1D, ABCA1, FHIP1B, ZPBP2, HPS4, TGFBRAP1, PLN, VAMP3, RAB2A, PTPRN, ANKFY1, SOX30, ARFGEF2, RAB7A, SEC24D, DNM3, ZDHHC2, SYT11, YIPF7, PIKFYVE,
BLOC1S6, SEC31A, PEF1, RILP, SEC23A, SNX5, GPR143, YIPF4, ABCB6, VPS33B

Identifier: GO:0016050
Synonyms: vesicle organisation
Parent terms: is a organelle organization
Child terms with annotated genes: phagolysosome assembly (11); vesicle budding from membrane (42); vesicle coat assembly (11); vesicle fusion (63); endosome organization (41); synaptic vesicle maturation (12); secretory granule organization (27); pigment granule organization (13); extracellular exosome assembly (1)
